Cell type: Tissue resident memory T(TRM) cell, Colon
Species: Homo sapiens
Database: CellMarker 2.0
Papers: Single-cell transcriptomic analysis of human colonic macrophages reveals niche-specific subsets. The Journal of experimental medicine 2022 (PMID 35139155)
Tissue: Colon
Condition: normal

Marker genes (5):
- C1QA (complement C1q A chain): experiment (PMID 35139155)
- COLEC12 (collectin subfamily member 12): experiment (PMID 35139155)
- F13A1 (coagulation factor XIII A chain): experiment (PMID 35139155)
- FOLR2 (folate receptor beta): experiment (PMID 35139155)
- LYVE1 (lymphatic vessel endothelial hyaluronan receptor 1): experiment (PMID 35139155)
